Organism: Homo sapiens
Source: miEAA, NPInter mature

microRNAs (1):
- hsa-miR-106a-3p

microRNA set: RP11-388M20.2
